Organism: Mus musculus
Source: miEAA, miRPathDB GO Biological process mature

microRNAs (2):
mmu-miR-142a-5p, mmu-miR-186-5p

microRNA set: response to hydrogen peroxide
